Organism: Homo sapiens
Source: Gene Ontology annotations
Aspect: molecular function
Evidence codes: EXP inferred from experiment; IBA biological aspect of ancestor; IDA direct assay; IEA electronic annotation; IMP mutant phenotype; ISS sequence or structural similarity; TAS traceable author statement

Genes annotated directly (5):
- APEX1 (apurinic/apyrimidinic endodeoxyribonuclease 1): enables, TAS PMID:9119221
- ENPP2: enables, TAS PMID:7982964; IBA
- ENPP3: enables, IMP PMID:11342463; EXP PMID:29717535; EXP PMID:9344668; IEA
- FAN1 (FANCD2 and FANCI associated nuclease 1): enables, EXP PMID:20603015; EXP PMID:20603016; IEA
- ENPP1: enables, IDA PMID:27467858; EXP PMID:8001561; IEA; ISS; 1 more

GO term: phosphodiesterase I activity
Catalysis of the sequential hydrolytic removal of 5'-nucleotides from the 3'-hydroxy termini of 3'-hydroxy-terminated oligonucleotides.
Identifier: GO:0004528
Parent terms: is a exonuclease activity; is a phosphoric diester hydrolase activity
